Organism: Mus musculus
Source: DIANA-TarBase v9

Targets supported by HITS-CLIP (2):
- Eml4 (echinoderm microtubule associated protein like 4)
- Pbk (PDZ binding kinase)

microRNA: mmu-miR-669f-3p
